Organism: Mus musculus
Source: Alliance of Genome Resources curated wild-type expression
Aspect: anatomical structure

Genes expressed here (9):
- Lfng (LFNG O-fucosylpeptide 3-beta-N-acetylglucosaminyltransferase): (TS13, RNA in situ) PMID:9187150
- Mef2a (myocyte enhancer factor 2A): (TS14, immunohistochemistry) PMID:8817457
- Epha7 (Eph receptor A7): (TS13, RNA in situ) PMID:8541219; (TS14, RNA in situ) PMID:8541219
- Prtg (protogenin): (TS13, RNA in situ) PMID:16881056
- Fgf18 (fibroblast growth factor 18): (TS12, RNA in situ) PMID:31290205
- Jade1 (jade family PHD finger 1): (TS14, knock-in reporter) PMID:14612400
- Cdx1 (caudal type homeobox 1): (TS13, immunohistochemistry) PMID:7900985
- Lmo2 (LIM domain only 2): (TS12, RNA in situ) PMID:10631184
- Zmiz2 (zinc finger, MIZ-type containing 2): (TS13, RNA in situ) PMID:18053775

Structure: somite 01
Identifier: EMAPA:16173
Parent terms: is a head somite; part of head paraxial mesenchyme
